# protein-containing complex binding

Organism: Homo sapiens
Source: miEAA, miRPathDB GO Molecular function mature

microRNAs (70):
- hsa-let-7a-5p
- hsa-let-7b-5p
- hsa-miR-1-3p
- hsa-miR-1-5p
- hsa-miR-100-5p
- hsa-miR-1233-5p
- hsa-miR-125b-1-3p
- hsa-miR-125b-5p
- hsa-miR-126-3p
- hsa-miR-128-3p
- hsa-miR-1301-3p
- hsa-miR-133a-3p
- hsa-miR-133b
- hsa-miR-140-5p
- hsa-miR-143-3p
- hsa-miR-144-3p
- hsa-miR-145-5p
- hsa-miR-149-5p
- hsa-miR-152-3p
- hsa-miR-155-5p
- hsa-miR-15b-5p
- hsa-miR-16-5p
- hsa-miR-185-5p
- hsa-miR-18a-5p
- hsa-miR-193b-3p
- hsa-miR-199a-5p
- hsa-miR-200c-3p
- hsa-miR-205-5p
- hsa-miR-208a-3p
- hsa-miR-208b-3p
- hsa-miR-218-5p
- hsa-miR-221-3p
- hsa-miR-222-3p
- hsa-miR-23a-3p
- hsa-miR-25-3p
- hsa-miR-26a-5p
- hsa-miR-2909
- hsa-miR-296-3p
- hsa-miR-29a-3p
- hsa-miR-29b-3p
- hsa-miR-302a-5p
- hsa-miR-30c-5p
- hsa-miR-3148
- hsa-miR-324-3p
- hsa-miR-331-3p
- hsa-miR-34a-5p
- hsa-miR-34c-5p
- hsa-miR-423-5p
- hsa-miR-4278
- hsa-miR-429
- hsa-miR-484
- hsa-miR-486-3p
- hsa-miR-491-5p
- hsa-miR-494-3p
- hsa-miR-506-5p
- hsa-miR-515-3p
- hsa-miR-543
- hsa-miR-574-3p
- hsa-miR-615-3p
- hsa-miR-6716-3p
- hsa-miR-6778-5p
- hsa-miR-6825-5p
- hsa-miR-744-5p
- hsa-miR-877-5p
- hsa-miR-9-5p
- hsa-miR-92a-1-5p
- hsa-miR-92a-2-5p
- hsa-miR-92a-3p
- hsa-miR-92b-3p
- hsa-miR-99b-5p
